# AROMATASE EXCESS SYNDROME

Organism: Homo sapiens
Source: DisGeNET, all sources
Class: Disease or Syndrome

Score 0.3 or more (1):
CYP19A1

Score below 0.1, mostly text-mined (13):
AR, CREB1, CYP2B6, EGF, ESR1, GH1, IGF1, IL6, PPARG, SHBG, PELP1, TRPM7, CFC1

UMLS: C1970109
